PD233186
Homo sapiens, Probes & Drugs

Targets (4):
- KMT2A (lysine methyltransferase 2A): biochemical pActivity 5.15
- ALDH1A1 (aldehyde dehydrogenase 1 family member A1): biochemical pActivity 4.75
- MEN1 (menin 1): biochemical pActivity 5.15
- LMNA (lamin A/C): biochemical pActivity 8.15
